# mesoderm formation

Organism: Xenopus tropicalis
Source: Gene Ontology annotations
Aspect: biological process
Evidence codes: IBA biological aspect of ancestor; IEA electronic annotation; ISS sequence or structural similarity

The process that gives rise to the mesoderm. This process pertains to the initial formation of the structure from unspecified parts.

Genes annotated directly (3):
- foxa2 (forkhead box A2): acts upstream of or within, ISS; IEA
- foxa4 (forkhead box A4): acts upstream of or within, IEA
- foxa1 (forkhead box A1): acts upstream of or within, IEA

Genes annotated directly: acts upstream of or within, ISS (6):
- tbx6 (T-box 6)
- gdf3 (growth differentiation factor 3)
- nlk.2 (nemo-like kinase, gene 2)
- ventx1.2 (VENT homeobox 1, gene 2)
- fzd7 (frizzled class receptor 7)
- sia1 (siamois homeodomain 1)

Genes annotated directly: involved in, IBA (7):
- mespa (mesoderm posterior homolog A)
- msgn1 (mesogenin 1)
- tbxt.2 (T-box transcription factor T gene 2)
- tbxt (T-box transcription factor T)
- mesp2 (mesoderm posterior bHLH transcription factor 2)
- mespb (mesoderm posterior homolog B)
- eomes (eomesodermin)

Further genes annotated to more specific terms (4):
- cxcl12 (C-X-C motif chemokine ligand 12)
- cxcr4 (C-X-C motif chemokine receptor 4)
- nodal1 (nodal homolog 1)
- tcf3 (transcription factor 3)

Identifier: GO:0001707
Parent terms: is a formation of primary germ layer; part of mesoderm morphogenesis
Child terms with annotated genes: mesoderm migration involved in gastrulation (2); axial mesoderm formation (1); mesodermal cell differentiation (1)
